Organism: Homo sapiens
Source: DisGeNET, all sources
Class: Finding

Score 0.1 to 0.3 (6):
- GPC4 (glypican 4)
- GPC3 (glypican 3)
- MTM1 (myotubularin 1)
- PIGA (phosphatidylinositol glycan anchor biosynthesis class A)
- PURA (purine rich element binding protein A)
- PIGQ (phosphatidylinositol glycan anchor biosynthesis class Q)

Disease: Birth length greater than 97th percentile
UMLS: C1839271
